Gene signatures from one study
Organism: Homo sapiens
Source: MSigDB 2026.2.Hs, chemical and genetic perturbations
Publication: Sharma MK et al., PMID 17283119
Datasets: GSE5675

Pilocytic astrocytomas (PAs) are the most common glioma in children. Whereas many PAs are slow-growing or clinically indolent, others exhibit more aggressive features with tumor recurrence and death. To identify genetic signatures that might predict PA clinical behavior, we did gene expression profiling on 41 primary PAs arising sporadically and in patients with neurofibromatosis type 1 (NF1). Whereas no expression signature was found that could discriminate clinically aggressive or recurrent tumors from more indolent cases, PAs arising in patients with NF1 did exhibit a unique gene expression pattern. In addition, we identified a gene expression signature that stratified PAs by location (supratentorial versus infratentorial). Lastly, we also identified a gene expression pattern common to PAs and normal mouse astrocytes and neural stem cells from these distinct brain regions as well as a gene expression pattern shared between PAs and another human glial tumor (ependymoma) arising supratentorially compared with those originating in the posterior fossa. These results suggest that glial tumors share an intrinsic, lineage-specific molecular signature that reflects the brain region in which their nonmalignant predecessors originated.

SHARMA_ASTROCYTOMA_WITH_NF1_SYNDROM
Genes up-regulated in pilocytic astrocytoma (PA) samples from patients with type 1 neurofibromatosis syndrom (NF1) compared to the PA tumors from non-NF1 patients. Source: Fig. 2A.
6 genes: MAP3K7CL, ADGRV1, IFNGR1, STN1, SLC1A3, CLEC3B

SHARMA_PILOCYTIC_ASTROCYTOMA_LOCATION_DN
Genes down-regulated in pilocytic astrocytoma (PA) from supratentorial regions compared to the infratentorial PA tumors. Source: Table 1: SAM score < 0.
8 genes: CBS, CCDC140, DENND5A, IRX2, IRX5, PAX3, RASSF2, TIMP4

SHARMA_PILOCYTIC_ASTROCYTOMA_LOCATION_UP
Genes up-regulated in pilocytic astrocytoma (PA) from supratentorial regions compared to the infratentorial PA tumors. Source: Table 1: SAM score > 0.
28 genes: TRUB1, SGMS2, GPC6, SBNO1, LHX2, LY96, ARL1, DOCK7, SIX6, PAK3, ZNF140, RARB, LUM, ADGRV1, CASP7, APOBEC3G, PSMD12, CMTR2, NR2E1, ZFHX4, TTC9, MSR1, SLC38A6, C14orf39, SIX1, TIFA, SIX3, MICB
